Organism: Homo sapiens
Source: Enrichr
Each entry lists proteins that physically interact with the named protein or belong to its complex.

## PAF1
Genes: SKIC8, CSNK2B, SUPT4H1, IWS1, CDC73

## CNOT8
Genes: CNOT6L, CNOT7, CNOT2, CNOT3, CNOT9, CNOT11, CNOT12

## SEPT8
Genes: SEPTIN9, SEPTIN11, CDC42EP4, SEPTIN2, SEPTIN5, SEPTIN6

## NDC80
Genes: SPC24, PMF1, NUF2, KNL1, ZWINT, SPC25

## BCL7C
Genes: SMARCD3, SMARCE1, ARID1A, SMARCA2, SMARCA4

## TAF5
Genes: TBP, TAF8, AK6, TAF4, TAF9B, TAF2

## LYPD3
Genes: REEP1, DPY19L1, USP24, SLC41A1, PHTF1

## YWHAQ
Genes: YWHAG, YWHAE, YWHAB, SFN, YWHAH

## NUP50
Genes: RNGTT, KLHL7, KIFC1, NUP153, WDHD1, KPNA2, RANGAP1

## DCTN6
Genes: ACTR1B, DCTN3, DCTN2, DCTN5, DCTN4, ACTR1A

## TAF5L
Genes: TAF12, TADA1, SUPT20H, SUPT3H, TAF9B

## PPIF
Genes: CNN3, HINT1, LYPLA1, GOT2, TALDO1, GLRX

## ISL2
Genes: LMX1B, LDB1, LMO4, ISL1, SSBP4

## VAMP8
Genes: STX8, STX7, VTI1B, STX6, VTI1A, SNAP29

## STX8
Genes: GOSR1, STX7, VTI1B, STX6, VTI1A, STX10, VAMP4

## VTI1A
Genes: GOSR2, STX7, VTI1B, STX6, STX10

## ISY1
Genes: XAB2, AQR, SF3A2, DHX8, PRPF19, CDC5L, CCDC12, PPIE

## NSL1
Genes: SPC24, PMF1, NUF2, KNL1, ZWINT, SPC25, NDC80

## SMARCD3
Genes: TBL1XR1, BCL7B, SMARCE1, ARID1A, SMARCA2, SMARCA4

## TOP2B
Genes: RPL10, SMARCE1, ARID1A, SMARCA2, SMARCA4

## SAFB
Genes: HNRNPM, DDX5, PRPF19, EIF2S2, MCM2

## CLK3
Genes: CLK2, MKRN1, SRSF1, ZC3H14, SRSF8, YWHAH, SRSF9

## CLTCL1
Genes: PICALM, GAK, HIP1R, STAMBP, CLINT1, PIK3C2A

## BUB3
Genes: BUB1B, KCTD20, BTBD10, BUB1, CDC20

## LUZP1
Genes: MYO1C, MYO5A, MYH9, SORBS2, CORO1C, PALM2AKAP2, DBN1

## TPRN
Genes: PPP1CC, PPP1R18, NEXN, MYO5A, CALML3, PPP1CA

## GLRX
Genes: CNN3, MDH2, CFL2, TALDO1, UBE2L3

## MED13
Genes: CDK19, MED23, MED14, MED25, MED17, MED12L, MED29

## RBM22
Genes: AQR, PRPF8, SNW1, ISY1, PRPF19, CCDC12, PPIE, CMPK1

## CWC15
Genes: XAB2, AQR, SNW1, ISY1, CDC5L, CCDC12, PPIE

## MBD3
Genes: DDX5, MBD2, GATAD2A, CDK2AP1, RBBP7, CHD4, GATAD2B

## CSNK2A2
Genes: CSNK2B, GPATCH2, FBRSL1, GPATCH2L, VSX1, NKAP

## EIF3L
Genes: EIF3H, EIF3F, EIF3CL, EIF3G, EIF3D, EIF3C

## DDX1
Genes: HNRNPM, RTCB, HNRNPH3, EWSR1, RTRAF, TSLIG3B

## LRR1
Genes: COPS4, COPS6, COPS3, COPS2, CUL2

## ZBTB2
Genes: ZNF639, CDK2AP1, RBBP7, CHD4, ELP6

## ARID4A
Genes: SAP130, SIN3A, BRMS1L, SUDS3, ARID4B, SAP30

## ST5
Genes: MYO1C, MYO5B, CORO1C, LIMA1, PPP1CB

## EXOSC2
Genes: EXOSC8, EXOSC7, EXOSC10, EXOSC5, DIS3, MPHOSPH6, EXOSC1

## PRKAB1
Genes: PRKAA2, PRKAG2, PRKAG1, PRKAB2, PRKAA1


Collection: huMAP
